nuclear ribonucleoprotein granule
Macaca mulatta, Gene Ontology annotations

A ribonucleoprotein granule located in the nucleus.

Identifier: GO:0140168
Synonyms: nuclear RNP granule
Parent terms: is a nuclear body; is a ribonucleoprotein granule
Child terms with annotated genes: Cajal body (49); nuclear speck (366); histone locus body (5); paraspeckles (8); nuclear stress granule (7)
Aspect: cellular component
Further genes annotated only to more specific terms: 412
Evidence codes: IEA electronic annotation

Genes annotated directly (1):
- CDK11 (cyclin dependent kinase 11): located in, IEA
